slowing response on food variant
Caenorhabditis elegans, WormBase phenotype annotations

Animals exhibit variations in modulating their locomotory rate in response to its food , compared to control. Basal slowing response refers to when well-fed animals move more slowly in the presence of bacteria than in the absence of bacteria . Second , food-deprived control animals , when transferred to bacteria , display a dramatically enhanced slowing response that ensures that the animals do not leave their newly encountered source of food.

Identifier: WBPhenotype:0004028
Parent terms: is a mechanosensation variant

Genes whose perturbation gives this phenotype (17):
- dop-3 (Dopamine receptor 3): (allele) WBPaper00038270
- ace-1 (Acetylcholinesterase 1): (allele) WBPaper00038270
- gab-1 (Gamma-aminobutyric acid receptor subunit beta): (allele) WB:WBVar00252230
- pdfr-1 (Calcitonin receptor-like protein 1): (allele) WBPaper00041718
- cat-2 (Biopterin-dependent aromatic amino acid hydroxylase family profile domain-containing protein;Tyrosine 3-monooxygenase): (allele) WBPaper00036154
- scc-2 (Nipped-B-like protein scc-2): (allele) WBPaper00036154
- egli-1 (Transmembrane protein 41 homolog): (allele) WBPaper00058949
- ace-2 (Carboxylic ester hydrolase): (allele) WBPaper00038270
- inx-16 (Innexin-16): (allele) WB:WBVar00250573
- 21ur-5298 (ncRNA): (allele) WBPaper00039822
- hlh-17 (Helix-loop-helix protein 17): (allele) WBPaper00039822
- pha-4 (Defective pharyngeal development protein 4): (RNAi) WBPaper00044984
- eat-2 (Neuronal acetylcholine receptor subunit eat-2): (allele) WBPaper00044984
- rsbp-1 (Abi_C domain-containing protein): (allele) WBPaper00041132
- mod-1 (Serotonin-gated chloride channel mod-1): (allele) WB:WBVar00090908
- glr-1 (Glutamate receptor 1): (allele) WBPaper00038270
- acc-1 (Acetylcholine-gated chloride channel subunit acc-1;Ligand-gated ion channel 50): (allele) WB:WBVar00252003
